Transcription factor: ISL1 (ISL LIM homeobox 1)
Species: Homo sapiens
Database: ChEA3 tissue library, liver
Content: genes co-expressed with the factor in samples of this tissue

Co-expressed genes (300):
EVX2, COL11A1, HPCAL4, CDX1, CPA2, MEST, SOSTDC1, CILP, CCND2, EGFL6, NAP1L3, ADGRL3, SLC26A2, OSR2, MAB21L1, ATP4B, RSPO2, MMP16, MALRD1, TRPM6, HOXD13, BMP5, ZNF536, PCDHB2, COL21A1,
HOXD12, LRRN4, CRABP1, BNIP5, PRKG2, SEMA3D, ARHGAP28, PDZRN3, PGAM1P9, SMTNL2, COL8A2, LRATD1, VPS35, CSRNP3, SEMA3A, RP11-112L18.1, SOX11, PCDHGB6, TUBA3GP, BTNL3, SOD2P1, PCDH7, FAT3, FAT4, CNTN5,
LRP2, RP11-3L10.2, SLC7A4, NAALAD2, COLEC12, PDE3A, SLC5A12, TENM3, RPL7P29, COL15A1, MATN2, GATA6, BMP3, RP11-93M12.1, SLIT2, ROR1, EYA1, PLB1, FZD3, BMPR1A, MEGF10, EFNB2, GPRC6A, SERPINE3, RFLNA,
RP3-425C14.7, NDNF, TFAP2B, WASF1P1, RPL17P19, PCDHA10, SESN3, CBLIF, PDPN, ALX1, FRZB, PHACTR2, DNASE1, VN1R76P, ZSCAN23, PCDH9, PTCH1, OR8D4, TSPYL3, FREM2, SLIT3, SLITRK4, PARD6B, ELAVL2, SCUBE3,
KCNJ13, CRISPLD2, CDH11, GDF6, PTPN13, SLC39A10, CEP85L, PRSS35, GALNT13, PRTG, NPNT, ZNF268, EZR, TMEM98, EPHA6, RP11-508N12.3, AC080125.1, COL3A1, TRIM2, KCNA4, RP11-420K10.1, BOC, PLD3, KRT8P4, GLS,
SLC26A7, RP11-28P17.3, SERAC1, DKK2, PTCHD1, LRCH2, PRDM6, CTNNB1, PCDH17, FOCAD, RBM20, PLTP, CDR1, PAFAH1B2, EPHA4, SYT14, MAGED4, OR8S1, CCNG2, GRIA4, SI, CACNA1A, ZNF66, KCNE4, KDR,
PCNX2, COL14A1, FRAS1, RP11-93O17.2, PLAGL2, CCDC184, CDKL1, TBCAP2, RP11-87O11.1, RP11-272G22.2, KHDC1, SCRG1, UPK2, CILP2, RP11-214N15.5, RP11-43P5.1, DYNC2H1, BNC2, ZNF70, ZNF320, ZNF738, RPS15AP9, RP11-147K6.2, RP6-29D12.3, RP5-994D16.11,
OPRK1, LRRC19, AC092013.1, CELF5, RP11-538P18.1, FTH1P5, DCLRE1C, FAM110D, RP11-358L22.2, IGFL2, PCDH11X, HMGN1P14, PPIL6, MUC17, RP11-126D17.1, NXPH2, EEF1A1P15, MAGED2, ROR2, OGFRL1, SLPI, TRO, ADRB1, KLHL1, TET1,
PIGX, CYSLTR2, DCUN1D3, IFT57, ARHGAP44, RPL7P5, AC003002.6, RP11-235P11.1, OLFM3, HAND2, RP11-820K3.2, AP000619.6, RNASEH2B, PPP1CB, TMEM132C, RP11-313E4.1, CSF2RA, MSX2, LRP1B, RPS23P7, RP11-560G2.2, RPL36AP6, RP1-154J13.3, SENP2, CD3G,
ZNF280B, CARMIL1, ZNF423, ADAM33, LLNLF-187D8.1, PCDHAC2, RP1-154J13.2, GDAP2, KB-1247B1.1, TRIM72, RP5-928E24.4, OLFML3, RPL4P3, COX5BP1, CRISPLD1, GBP1P1, ATP4A, RBBP8NL, AC099535.4, EIF1AXP2, SFRP2, LRRN1, MME, PCDHB1, HS6ST3,
LMCD1, FABP2, TMEM151A, BRINP3, GXYLT2, GPATCH2, KCNK12, EDNRA, DNAJB5P1, OR7E148P, UBTFL9, BNC1, MTHFD2P1, RPS4XP17, PCDHA12, SAR1AP1, PLAG1, RPSAP28, WNT2B, PPP1R9A, BCDIN3D, CTD-2062F14.2, AC068137.13, OR7E55P, RPS4XP21,
KATNBL1, GPR63, AC018865.11, SEPTIN7P8, RARB, PPM1N, RPGRIP1, SLC25A24, UNC5C, MIB1, GPR85, SLC30A7, RPL4P4, GCG, RPS2P45, AC104297.1, NXPE1, LRFN5, ZNF730, RP11-697N18.1, NEK8, RP11-3L10.3, KIAA1210, DNAJC19P4, EEF1A1P17
